PML (PML nuclear body scaffold)
Homo sapiens, ChIP-Atlas target genes

Method: ChIP-seq peaks within 1 kb of the transcription start site, averaged over public experiments; at most 1,000 genes are listed

Genes ranked by mean peak score (1000):
LAPTM5, PPCDC, PKM, ARHGAP4, ALOX5AP, COX5A, FLOT1, PLCB2, NADK, ZGPAT, ARFRP1, C16orf54, RBKS, BABAM2, UPF3A, DHRS3, CCDC174, PARP2, ICAM1, MRPS31, CCNDBP1, MTRNR2L8, CASP9, RPS6KA1, TTI2,
DYNLT4, BTBD19, COXFA4, KAT6B, SMG6, MBD6, HUS1, NCOA4, CD38, POLDIP3, STING1, SMIM20, MTRNR2L2, SERPINB1, SH2B1, GPATCH8, CALR, ARHGEF18, ARHGAP45, NR2C1, NR2C2, LIMK1, ZNF746, ZNF584, FGR,
MTG1, RASGRP2, ARIH2, NRL, COX20, SLC3A2, BAZ1B, GFOD1, CENPH, ADGRG5, C12orf57, ZNF740, CSAD, EXOSC4, ORAI3, USP3, H4C15, H4C14, UBE2R2, WDR74, SLC25A19, SEC14L1, SLC1A5, IDH1, PCNA,
PRAM1, SRSF7, H4C3, DDX5, AFF1, UNC13D, PKN2, C3orf86P, GBE1, CDKN2D, TPD52L2, DNAJB1, H4C11, SRCAP, LOC730183, SPATA1, GNG5, BSDC1, RGPD2, RGPD1, SIRT4, DCAF11, ANKRD13D, KMT5A, PCGF3,
TAGLN2, ZBTB4, POLR2A, ZBTB37, H4C12, CDK13, RAB11FIP1, NIBAN3, RPS29, ITGB2, NAMPT, FUS, ZCCHC24, ZNFX1, DDIT4, SH3BP2, DNAJB4, RARG, MTRF1L, PLEK, EHD1, PRDX1, TUBB4B, NXF1, TANK,
KAZALD1, SLC25A6, ING1, HEXIM1, IER5, SDE2, ARL4A, EPM2A, HNRNPA2B1, CBX3, BRD2, LYL1, MAT2A, BTG1, ATP23, TMBIM6, SMARCD2, RBM7, C11orf71, MAP2K3, H2AX, SRSF2, MFSD11, H6PD, E2F3,
TRAPPC10, ABHD2, AMD1, EIF4A3, MFSD8, ABHD18, NPEPL1, TRABD, BHLHE40, SRSF3, PCTP, UBB, POM121, RPS12, HNRNPH1, CLTC, PABPC1, NKIRAS1, TOB1, PDSS2, TUBA1C, ADRM1, CSKMT, C11orf98, RPS6,
AZIN1, GADD45B, GCN1, CTTN, MARCHF2, MFN2, ENO1, MAP1LC3B2, MTRNR2L9, SSH3, LOC388282, LOC114841035, FKBP2, EIF4A2, TFRC, RSRP1, RPL38, ILF3, YARS1, KEAP1, H3-3B, PHF19, CYBA, CALM1, AGTRAP,
S100PBP, INTS6, RPL5, CDS2, IFNGR1, JUNB, SPHK2, RPL18, RPS27, ADGRG3, CHPT1, M6PR, KLRG1, TMEM259, PRELID3B, NDUFS7, CEBPE, GTF2B, LONRF3, POLR2J3, EEF1A1, CD55, TRAF7, NCF1, ZBTB45,
RPS20, APBB1IP, TXNIP, DUS1L, IFRD1, GHRL, DZIP3, CIP2A, KRI1, EIF4G2, SMIM14, H1-2, SKIDA1, H2BC8, H2AC8, RPL24, FAM53C, CDC25C, AFG1L, DDIT3, GPR108, HSP90AB1, RPL15, RPL37, SSBP1,
ITGAL, ALDOA, MTRFR, FTL, CALM2, EIF4A1, MEPCE, PUS1, KANSL3, RBM14-RBM4, RBM14, PGLS, CTNNB1, RPS3, RPLP0, NDUFAF3, DALRD3, H2AC21, MCL1, UBC, INTS5, RPLP1, H3C2, RABGGTB, EBAG9,
BAG6, RASSF2, FAM227B, DTWD1, NFKBIA, LFNG, LEO1, HBP1, RPS7, TUT1, NUFIP2, NOL11, PTP4A2, RNF168, ZNF446, TSPAN32, C11orf21, CSK, RBM28, H2BC21, H2AC20, GATD3B, GATD3, PIKFYVE, C19orf48P,
KGD4, GOSR2, NCOA2, RPL3, SIPA1, POM121C, ARL6IP1, TBL2, SAV1, H4C4, COPS7A, HSPA5, ESYT2, FASTKD4, H2BC11, H2AC11, NUDT15, H2BC12, H2AC12, MRPS18C, HELQ, NUTF2, NME1-NME2, NME1, CENPT,
RELT, RMND5A, RPL22L1, RBM15, H4C8, RPS26, SEC24A, FERMT3, EMC2, PACC1, PHC2, SIRT1, POU2F3, JUN, CITED2, SPN, CKS2, PMS2, AIMP2, THUMPD3, MRPS18B, TFAM, LUC7L2, RPL31, PBLD,
HNRNPH3, ESCO1, KCNAB2, RPL9, LIAS, APTX, CYCS, NUF2, ATXN2, RBBP5, PRRG2, NOSIP, H1-3, SKP1, DHX9, UPP1, TXNDC11, SLC22A4, PTMA, ECSIT, RNF139, CXCR4, SREBF1, RPL12, LRSAM1,
H4C5, PIGL, SP1, SLC38A2, MYADM, TNFRSF10A, ASH1L, TBL1X, TTYH3, TMEM250, LSM5, RPS8, SEC22B, SRSF6, SFPQ, HSP90AA1, CSRNP2, ARL15, SKIL, LPXN, LMBR1, GADD45A, ARID2, ANKRD40, MTRNR2L10,
C1RL, MYO1F, FBXO31, H1-10, AP1B1, NUP214, IPPK, ZNF414, SEPTIN9, ZNF674, SRSF5, H1-4, HNRNPAB, KCTD5, MAP1LC3B, EIF1, RABGEF1, TRIB1, GTF2A1, MYLIP, CCNT1, SLC11A2, RPL6, LST1, TRIP4,
SOD2, NUP205, EEF2, SRSF1, JPT1, RAB3D, ADIPOR2, NASP, MRPS35, SIKE1, RPL41, CDC5L, RCC1, SLC20A1, MDM2, HIGD1A, PRRC2A, TRA2B, SLC12A6, RAP1GAP2, TBC1D22A, ANXA11, RPL10A, NPM1, ANXA4,
H2BC17, H2AC17, ESRRA, WTAP, DENND4B, ITPR1, DENND6A, MOB1B, TAF1D, STOM, BKGD, RBPJ, CCNL1, TUBA1B, WASHC4, B2M, SPRY2, RPS2, NABP1, PPIP5K2, GIN1, BTG2, H3C15, H3C14, GLUL,
SLC39A13, STX18, NDUFAF1, H2AZ1, TMC8, TARS1, RPL34, SZT2, MED8, H2BC18, DPY19L4, TAF1A, SKIC2, NELFE, NACA, SLC67A1, GAPDH, SNRPB, ICAM4, INTS2, GTPBP10, MRPL4, USP37, CNOT9, MTF2,
PAFAH2, DSTYK, IMPA1, MTHFD2, USPL1, HMGB1, RPSA, BOD1L1, H4C2, PNP, RINT1, RAD50, PSAP, ELP5, CTDNEP1, WSB1, SCNM1, LYSMD1, JMJD1C, ACACA, RPL32, POLR3D, HSPA1B, ZCWPW1, BNIP3L,
PIK3R1, PPP1R15A, PKN1, MOCS3, DPM1, MST1, TMEM183A, NXT1, LCOR, PTPRCAP, GGPS1, ARID4B, CHD9, SF3A3, UBR4, RPS16, PRKCD, PRMT2IP, PIM3, FRA10AC1, RPL13A, RAB10, MAD2L1BP, GPCPD1, RNPS1,
SLC25A16, POLM, SEC31A, SPTAN1, GMNN, UGP2, ZNF627, VPS52, RPS18, ASB1, ZFAND5, MRM1, MCRS1, KLF6, BPI, ZNF775, TRIAP1, LZTR1, AP3S2, TMEM242, NAGK, UCP2, TPT1, H2BC4, H2AC6,
AARS2, KDM2A, VAMP1, RPS10-NUDT3, RPS10, LRMDA, STX16, LRRC37A3, FASTKD1, MICU2, DCK, SMAD3, CNOT2, DPY30, ZWILCH, RPL4, EMSY, MRPS21, DNAJB12, AAK1, SELENOH, NKG7, SLC24A1, OAZ1, INTS14,
FAM149B1, ECD, AHNAK, ODAD1, PTGES3, MRPL53, FSCN1, ADAM17, USP42, UBL5, PRR13, LUC7L, ITFG2, GPR132, TRIM28, RAVER1, ARSG, DNAJA1, USP32, CCDC90B, PDAP1, DYNLL1, DNAJB2, BUD31, PSMD9,
ID2, HPD, RFX3, FDXR, TAF15, RPL37A, H2AC19, H2AC18, USP8, GTF2H3, EIF2B1, MBNL1, C21orf58, CCDC59, UFL1, POMP, PYURF, PIGY, HERC3, ERV3-1-ZNF117, ERV3-1, H3C1, COA6, NUP54, NDE1,
MARF1, C2orf42, RBM25, UQCRQ, GDF9, TGOLN2, SRD5A1, ANP32E, SMG8, ZDHHC4, FAF1, THAP9, FBXW2, MRPS23, KRR1, KDM1A, PIK3R3, MRPL21, IGHMBP2, TSG101, STEAP3, SNRPA, OCEL1, ACTMAP, SNAPC5,
RPL27A, FOXP1, DNTTIP2, TATDN1, SLC30A6, NDUFB9, CLK1, ZNF451, FBXO41, CREM, CHCHD7, CLDN12, XPO5, POLH, ZNF44, YWHAG, PARL, UBAP1, MAPK8, ACADM, VPS37C, MED18, TEX264, CTCF, BMS1,
POR, NGRN, PCF11, HINT2, EVL, RABIF, MMAA, CCDC15, RBAK-RBAKDN, RBAK, MINDY2, PICALM, H2BC13, H2AC13, SF3B5, RALGDS, PARK7, CCNG1, GATAD2A, PPP2R5C, NDUFA12, PPARG, BCAS2, POLR3B, P2RY2,
MRPS16, SF3B4, RPL23, VPS26C, NOL10, CTSC, ANKRD10, TTC23, RPL7A, MED22, LRRC28, RPS19, SAR1A, HES1, PPP3CB, ZFAND3, CAP1, TRA2A, RPAP3, RABEP2, MRPS28, ADARB1, WDR1, HNRNPF, AVL9,
SF3B6, FAM228B, C5AR2, ATP5F1B, GYPB, BRK1, RPL11, METTL13, OPA1, DNAJC25-GNG10, DNAJC25, MATR3, ARRDC3, ZBTB43, YJU2B, TMEM209, RAB11A, BCLAF1, TRMT112, MAN2C1, EMC8, COX4I1, TTC1, GYPE, BFAR,
CIRBP, DUSP1, G3BP1, WDFY4, IPO4, SCAND1, MAN2A2, HMBS, SQSTM1, SNRPE, PTPN2, HSPA8, PDCD7, YAF2, SETD9, RCN2, UBE2S, GBA1, CWC25, RPL28, MAST2, CCNC, PNRC2, CAPZA2, SLC25A3,
CCT2, THADA, PCK2, GPHRA, SPATC1, UGGT1, RNF34, SOD1, SGF29, RPS3A, TSFM, TSNAX, TOMM7, CLCN3, KIAA1586, FAM133B, ARID3B, TPI1, IER3, IST1, GOLPH3, S100A13, SLC40A1, STK11, RPL7,
RDH10, CLNS1A, CDKN2AIP, SBNO2, MTHFR, CLCN6, IMP3, PLAG1, DPP8, RARS1, DR1, PDCD6IP, ZCCHC3, PPIA, TMEM18, TBP, PSMB1, NFX1, FADS3, TMEM255B, PIK3AP1, H2BC5, SDR39U1, KANSL2, TOR1AIP1,
CCNT2, S100A2, SLC7A6OS, PRMT7, POLR1H, MKLN1, MITD1, ZMAT2, TRPM2, MYO1G, TEN1, MTIF2, ACOX1, MTERF1, MED9, KMT5B, CD164, ZNF425, ZNF398, FXR1, RPL35A, DRC9, ATF3, DNAJC9, POLR2C,
KRT8, MRPL10, LRRC46, LOC100289561, SWI5, GOLGA2, GNAI3, TMEM267, SH3BGRL3, RAF1, CCDC66, TGDS, PNPLA8, H3C13, RPL13, GLS, TOMM40, ZNF706, MRPL40, HIRA, DNMT1, ANKHD1-EIF4EBP3, ANKHD1, ZC3H10, ERMAP,
SP2, TPM3, TOGARAM1, KLHL28, POLG, CFAP410, TOP3B, COMMD2, TYROBP, GPHRB, DIABLO, VTA1, NMBR, ERN1, STT3B, COPS4, MGAT1, COQ10A, COX7A2, SNRPB2, SLC25A35, ZBTB3, INTS12, GSTCD, COX19,
TRIM33, ERCC5, ZC3H15, SRRM1, USP17L22, USP17L20, EIF3D, TAF12, ZNF219, YWHAE, HPS5, GTF2H1, DDX39B, UTP25, LTB4R, SELENOW, H4C16, PRKRA, PJVK, NUP133, CXXC5, RNASEH1, RIPK1, TECR, GALK2,
CREBZF, ZNF76, TMEM248, P4HA1, NEURL2, CTSA, RPS15A, RPL27, DNAJC16, NRBF2, ZNF622, VILL, TMEM126A, GPN3, FAM216A, DNAJC19, SLC35F5, LUC7L3, PPP1R11, RSL24D1, NUDT9, FCHO1, ZSCAN31, C11orf65, RAB7A,
PDE4A, TAF13, PRCP, DDIAS, KNTC1, CSDE1, MCRIP1, RPL17-C18orf32, RPL17, RIOK3, ETFDH, C4orf46, ALG10, TAF11, SYPL1, SLC35D1, SENP8, MYO9A, SCAP, PRXL2B, GGCX, E4F1, RBM12B, MAD1L1, UQCC2
